Organism: Homo sapiens
Source: Probes & Drugs

Targets (19):
- AR (androgen receptor): biochemical pActivity 4.61; cellular pActivity 5.85
- IKBKB (inhibitor of nuclear factor kappa B kinase subunit beta): biochemical pActivity 9.3
- NR3C1 (nuclear receptor subfamily 3 group C member 1): agonist; biochemical pActivity 8.55; cellular pActivity 8.47; drug target
- RELA (RELA proto-oncogene, NF-kB subunit): biochemical pActivity 9.3
- NFKB1 (nuclear factor kappa B subunit 1): biochemical pActivity 9.3
- NR1I2 (nuclear receptor subfamily 1 group I member 2): agonist; biochemical pActivity 6.1; cellular pActivity 5.58
- NFKB2 (nuclear factor kappa B subunit 2): biochemical pActivity 9.3
- FABP1 (fatty acid binding protein 1): biochemical pActivity 4.52
- NR0B1 (nuclear receptor subfamily 0 group B member 1): stimulator
- ANXA1 (annexin A1): agonist
- TSHR (thyroid stimulating hormone receptor): biochemical pActivity 7.9
- ADRB2 (adrenoceptor beta 2): biochemical pActivity 8.66
- TSC22D3 (TSC22 domain family member 3): biochemical pActivity 8.68
- NR3C2 (nuclear receptor subfamily 3 group C member 2): agonist; biochemical pActivity 9.0; cellular pActivity 8.46
- PGR (progesterone receptor): biochemical pActivity 6.36; cellular pActivity 6.25
- CYP3A4 (cytochrome P450 family 3 subfamily A member 4): biochemical pActivity 4.45
- CHUK (component of inhibitor of nuclear factor kappa B kinase complex): biochemical pActivity 9.3
- PLA2G2A (phospholipase A2 group IIA): biochemical pActivity 6.23
- NOS2 (nitric oxide synthase 2): negative modulator

Compound: dexamethasone
